# mmu-miR-344g-5p

Organism: Mus musculus
Source: DIANA-TarBase v9

Targets supported by HITS-CLIP (1):
Smc1a
